Organism: Homo sapiens
Source: Enrichr library SubCell BarCode
Set type: proteins located in a subcellular compartment
Resource: http://www.subcellbarcode.org/

Genes (17):
AEBP2, BUB3, DUS1L, E2F5, FKBP5, MRFAP1, NPC2, RCN2, S100PBP, SPDL1, SUPT4H1, TCEA3, TJAP1, TP73, ZNF143, ZNF658, ZNF703

Set: A431 Unclassified N4 30609389
